Signature: Uterine_Wong05_84genes
Species: Homo sapiens
Database: GeneSigDB
Description: TABLE III ? NOVEL DIFFERENTIALLY EXPRESSED GENES BY >2-FOLD IN ATLEAST TWO-THIRDS OF CERVICAL CANCER CASES IDENTIFIED BY U133A OLIGONUCLEOTIDE ARRAYS
Tissue: Uterine
Study organism: Human
Platform: affy_U133A
Source paper: PMID 16353136, Table31

Genes (84):
- TGM3 (transglutaminase 3)
- ECT2 (epithelial cell transforming 2)
- SPRR2C (small proline rich protein 2C (pseudogene))
- EREG (epiregulin)
- CRCT1 (cysteine rich C-terminal 1)
- CDA (cytidine deaminase)
- ESR2 (estrogen receptor 2)
- KLK12 (kallikrein related peptidase 12)
- KLK8 (kallikrein related peptidase 8)
- MIR3187 (microRNA 3187)
- UPK1A (uroplakin 1A)
- CRNN (cornulin)
- AFDN (afadin, adherens junction formation factor)
- PLOD2 (procollagen-lysine,2-oxoglutarate 5-dioxygenase 2)
- PRSS2 (serine protease 2)
- GPX3 (glutathione peroxidase 3)
- DSG1 (desmoglein 1)
- SLURP1 (secreted LY6/PLAUR domain containing 1)
- RAPGEF3 (Rap guanine nucleotide exchange factor 3)
- EDN3 (endothelin 3)
- ENDOU (endonuclease, poly(U) specific)
- SPP1 (secreted phosphoprotein 1)
- KLK7 (kallikrein related peptidase 7)
- SCEL (sciellin)
- CLIC3 (CLIC family member 3)
- PPP1R3C (protein phosphatase 1 regulatory subunit 3C)
- GFOD2 (Gfo/Idh/MocA-like oxidoreductase domain containing 2)
- CITED2 (Cbp/p300 interacting transactivator with ED-rich tail 2)
- TMPRSS11D (transmembrane serine protease 11D)
- LGR5 (leucine rich repeat containing G protein-coupled receptor 5)
- KRT4 (keratin 4)
- ZBED2 (zinc finger BED-type containing 2)
- IFI16 (interferon gamma inducible protein 16)
- CWH43 (cell wall biogenesis 43 C-terminal homolog)
- TLR8 (toll like receptor 8)
- KRT3 (keratin 3)
- DTL (denticleless E3 ubiquitin protein ligase adapter)
- SP100 (SP100 nuclear body protein)
- PDCD4 (programmed cell death 4)
- SPINK5 (serine peptidase inhibitor Kazal type 5)
- EMP1 (epithelial membrane protein 1)
- GLTP (glycolipid transfer protein)
- SPRR2D (small proline rich protein 2D)
- GRM4 (glutamate metabotropic receptor 4)
- NDRG4 (NDRG family member 4)
- IL1RN (interleukin 1 receptor antagonist)
- CXCR2 (C-X-C motif chemokine receptor 2)
- SPRR3 (small proline rich protein 3)
- KLK13 (kallikrein related peptidase 13)
- SULT2B1 (sulfotransferase family 2B member 1)
- HCG9 (HLA complex group 9)
- CAMKV (CaM kinase like vesicle associated)
- HPGD (15-hydroxyprostaglandin dehydrogenase)
- CELSR1 (cadherin EGF LAG seven-pass G-type receptor 1)
- KLK10 (kallikrein related peptidase 10)
- RUNX1 (RUNX family transcription factor 1)
- RRM2 (ribonucleotide reductase regulatory subunit M2)
- ISG15 (ISG15 ubiquitin like modifier)
- EPB41L3 (erythrocyte membrane protein band 4.1 like 3)
- CRISP3 (cysteine rich secretory protein 3)
- PPL (periplakin)
- BBOX1 (gamma-butyrobetaine hydroxylase 1)
- FOXL2 (forkhead box L2)
- ELOVL5 (ELOVL fatty acid elongase 5)
- PDLIM5 (PDZ and LIM domain 5)
- CRYAB (crystallin alpha B)
- PSMB9 (proteasome 20S subunit beta 9)
- RHCG (Rh family C glycoprotein)
- PLSCR1 (phospholipid scramblase 1)
- KIF18B (kinesin family member 18B)
- TMPRSS11E (transmembrane serine protease 11E)
- KCNJ4 (potassium inwardly rectifying channel subfamily J member 4)
- ME1 (malic enzyme 1)
- PTK6 (protein tyrosine kinase 6)
- SPRR1A (small proline rich protein 1A)
- HSPB8 (heat shock protein family B (small) member 8)
- GYS2 (glycogen synthase 2)
- KLK11 (kallikrein related peptidase 11)
- PRSS3 (serine protease 3)
- KRT1 (keratin 1)
- VSIG4 (V-set and immunoglobulin domain containing 4)
- NEBL (nebulette)
- HOPX (HOP homeobox)
- CAMKK2 (calcium/calmodulin dependent protein kinase kinase 2)
